# PMC6411945-41598 2019 40886 MOESM7 ESM.xlsx-Pathways In UpReg genes-Post-transfection RNAseq Genes Significantly Up-regulated In Neo-siRNA logFC 0 5 FDR 0 1 Enriched Pathways

Organism: Homo sapiens
Source: Enrichr library Rummagene signatures
Set type: gene sets mined from supplementary tables of open-access papers
Resource: https://rummagene.com/

Labelled up (105):
- JAG2 (jagged canonical Notch ligand 2)
- CLMN (calmin)
- PSG9 (pregnancy specific beta-1-glycoprotein 9)
- RBPJ (recombination signal binding protein for immunoglobulin kappa J region)
- CDKN1A (cyclin dependent kinase inhibitor 1A)
- AHSG (alpha 2-HS glycoprotein)
- GPR75 (G protein-coupled receptor 75)
- SPRY4 (sprouty RTK signaling antagonist 4)
- RELB (RELB proto-oncogene, NF-kB subunit)
- TNFRSF12A (TNF receptor superfamily member 12A)
- GDF15 (growth differentiation factor 15)
- CEACAM5 (CEA cell adhesion molecule 5)
- RRS1 (regulator of ribosome synthesis 1)
- NSMF (NMDA receptor synaptonuclear signaling and neuronal migration factor)
- FASN (fatty acid synthase)
- SPHK1 (sphingosine kinase 1)
- NUPR1 (nuclear protein 1, transcriptional regulator)
- GGTLC3 (gamma-glutamyltransferase light chain family member 3)
- CEACAM1 (CEA cell adhesion molecule 1)
- GAL (galanin and GMAP prepropeptide)
- PSG1 (pregnancy specific beta-1-glycoprotein 1)
- LRFN4 (leucine rich repeat and fibronectin type III domain containing 4)
- GGTLC2 (gamma-glutamyltransferase light chain 2)
- LHX2 (LIM homeobox 2)
- DDIT4 (DNA damage inducible transcript 4)
- ISL2 (ISL LIM homeobox 2)
- LRG1 (leucine rich alpha-2-glycoprotein 1)
- ZNHIT2 (zinc finger HIT-type containing 2)
- PSG3 (pregnancy specific beta-1-glycoprotein 3)
- WNK4 (WNK lysine deficient protein kinase 4)
- IER3 (immediate early response 3)
- FOS (Fos proto-oncogene, AP-1 transcription factor subunit)
- PSG4 (pregnancy specific beta-1-glycoprotein 4)
- RTN4R (reticulon 4 receptor)
- HMX2 (H6 family homeobox 2)
- PSG6 (pregnancy specific beta-1-glycoprotein 6)
- FARP2 (FERM, ARH/RhoGEF and pleckstrin domain protein 2)
- SLC2A1 (solute carrier family 2 member 1)
- CHAC1 (ChaC glutathione specific gamma-glutamylcyclotransferase 1)
- TOMM20 (translocase of outer mitochondrial membrane 20)
- AMH (anti-Mullerian hormone)
- EGR1 (early growth response 1)
- GGT2P (gamma-glutamyltransferase 2, pseudogene)
- LFNG (LFNG O-fucosylpeptide 3-beta-N-acetylglucosaminyltransferase)
- JUNB (JunB proto-oncogene, AP-1 transcription factor subunit)
- ALB (albumin)
- MAP2K4 (mitogen-activated protein kinase kinase 4)
- PSG7 (pregnancy specific beta-1-glycoprotein 7)
- ADM2 (adrenomedullin 2)
- KIT (KIT proto-oncogene, receptor tyrosine kinase)
- ITGA2 (integrin subunit alpha 2)
- FBXL15 (F-box and leucine rich repeat protein 15)
- NPPB (natriuretic peptide B)
- APLN (apelin)
- RHOB (ras homolog family member B)
- AREG (amphiregulin)
- PDCD6 (programmed cell death 6)
- CACNA1H (calcium voltage-gated channel subunit alpha1 H)
- ADAMTS7 (ADAM metallopeptidase with thrombospondin type 1 motif 7)
- CEACAM7 (CEA cell adhesion molecule 7)
- FOSL1 (FOS like 1, AP-1 transcription factor subunit)
- SLC19A1 (solute carrier family 19 member 1)
- EDAR (ectodysplasin A receptor)
- GGTLC1 (gamma-glutamyltransferase light chain 1)
- SPINK4 (serine peptidase inhibitor Kazal type 4)
- MET (MET proto-oncogene, receptor tyrosine kinase)
- CHRD (chordin)
- L1CAM (L1 cell adhesion molecule)
- MMP1 (matrix metallopeptidase 1)
- PSG8 (pregnancy specific beta-1-glycoprotein 8)
- WNT5B (Wnt family member 5B)
- STMN3 (stathmin 3)
- AHRR (aryl hydrocarbon receptor repressor)
- PHLDA2 (pleckstrin homology like domain family A member 2)
- CEACAM6 (CEA cell adhesion molecule 6)
- SLC7A11 (solute carrier family 7 member 11)
- LRRC3 (leucine rich repeat containing 3)
- FGFR4 (fibroblast growth factor receptor 4)
- COL2A1 (collagen type II alpha 1 chain)
- HCN2 (hyperpolarization activated cyclic nucleotide gated potassium and sodium channel 2)
- GGT3P (gamma-glutamyltransferase 3 pseudogene)
- NCS1 (neuronal calcium sensor 1)
- GGT1 (gamma-glutamyltransferase 1)
- FCER1G (Fc epsilon receptor Ig)
- ABCG2 (ATP binding cassette subfamily G member 2 (JR blood group))
- TSPO (translocator protein)
- DNMT3B (DNA methyltransferase 3 beta)
- TGFB3 (transforming growth factor beta 3)
- TFF1 (trefoil factor 1)
- CCND3 (cyclin D3)
- N4BP3 (NEDD4 binding protein 3)
- ANGPT2 (angiopoietin 2)
- F12 (coagulation factor XII)
- RIPPLY1 (ripply transcriptional repressor 1)
- CLDN18 (claudin 18)
- EPHA2 (EPH receptor A2)
- CCKAR (cholecystokinin A receptor)
- PKD1 (polycystin 1, transient receptor potential channel interacting)
- DPYSL3 (dihydropyrimidinase like 3)
- NTN1 (netrin 1)
- OVCA2 (OVCA2 serine hydrolase domain containing)
- SCRIB (scribble planar cell polarity protein)
- IL2RG (interleukin 2 receptor subunit gamma)
- GPSM1 (G protein signaling modulator 1)
- NOX1 (NADPH oxidase 1)

Study: PMC6411945
